Organism: Homo sapiens
Source: TransmiR v3, ChIP-seq

Level 1: binding at a predicted promoter (13):
hsa-mir-12136, hsa-mir-2467, hsa-mir-4286, hsa-mir-4440, hsa-mir-4441, hsa-mir-4485, hsa-mir-4793, hsa-mir-626, hsa-mir-6724-3, hsa-mir-6752, hsa-mir-6846, hsa-mir-7-3, hsa-mir-8089

Level 2: binding at a promoter supported by high-throughput data (2):
- hsa-mir-5001
- hsa-mir-3680-1

Transcription factor: ZNF707 (zinc finger protein 707)
